Organism: Homo sapiens
Source: ChEA3 tissue library, prostate
Content: genes co-expressed with the factor in samples of this tissue

Co-expressed genes (300):
RP11-4K3__A.3, CIMAP2, RP3-476K8.4, PAX4, RP4-803A2.2, CYP21A1P, CAGE1, KRT18P57, NAP1L4P1, DDX11L1, GAPDHP33, DNAI3, CIMIP5, FNDC7, CPLX4, RP4-730K3.3, OTUD6A, ANKRD55, SLC2A3P2, SLC2A14, NPAP1P2, PRDX3P2, RP11-426L16.10, MYBPC3, RPEP3,
RP1-125I3.4, RP4-713B5.2, A3GALT2, RP11-231P20.5, RP5-994D16.12, RPL7P8, PGAM1P11, NDE1P2, RP11-182I10.1, RPS15AP6, RP11-163G10.2, RP1-39G22.4, RP4-665N4.4, OR6K1P, TSEN15P2, RP4-641G12.3, RP11-335E14.1, MT1XP1, RP5-1155K23.4, ACTG1P20, AL445183.1, UBE2V2P3, BSND, NOC2LP2, RP11-5P18.1,
APOC1P1, RP11-182I10.2, RP11-201O14.1, SNTG1, RP11-293K19.1, RP11-460I13.6, RP1-134O19.3, RP11-460G11.2, MPL, FTH1P22, HSD3BP5, CD300LD, TMEM221, TTBK1, UTS2, HSD3BP4, HSD3B2, ZNF736P9Y, DYNLT5, DOCK8-AS1, CELA2B, CLCN3P1, DLGAP3, RP4-591B8.2, L1TD1,
RP11-446E24.4, RP11-44F14.1, RP11-487E1.2, PNPLA1, IARS2P1, RP11-275F13.3, RP4-631H13.6, RP11-132G19.3, NANOGP1, DNAAF6, RP11-680E19.1, AL365202.1, BTBD6P1, TMA16P2, HTR3B, AJAP1, ACP7, RPS26P6, GPR83, FCRL1, TERB2, TMPRSS11B, PPP1R8P1, UBE2V2P4, RP5-859M6.1,
FCRL6, BHMT, RASGRP4, INSL3, RPS26P15, AC004076.7, INKA2, XKR8, RP4-654C18.1, GEMIN8P4, MSH4, CELA2A, RP11-345P4.6, LLNLF-173C4.1, RP11-184I16.3, RP11-496H15.2, LLNLF-173C4.2, FAM178B, LYL1, IGHVII-28-2, EIF2S2P5, LRRC10, RP11-175P13.3, METTL21EP, AKNAD1,
UNC45B, ELOCP19, RP11-201O14.2, RPL23AP17, VDAC2P3, RP11-384B12.2, RP5-882O7.1, IRGM, RP4-657E11.10, ZIM3, AMY1B, RPL5P4, FCRL2, AMY1A, CDCP2, TSSK3, SLIRP-OT1, DCDC2B, TNFRSF8, RP11-216N14.5, TNFRSF1B, RP5-1065J22.4, HMGB3P9, THEMIS2, FABP2,
MASP2, CPEB1, GAPDHP32, RP11-767N6.2, RP11-475E11.9, ELMOD1, SLC5A9, NBPF4, RP11-82K18.2, TAS1R1, RP11-569G9.7, RPL21P135, RP11-1348G14.1, ARMH1, GSDMA, VSIG8, RPL39P6, AGO4, FADS6, VHLL, ZBP1, GAPDHP72, CD101, ELAVL4, PYHIN1,
KCNA3, LRRC71, FGR, NADK, PTPN22, RP5-994D16.11, PINLYP, DBIL5P2, SDHDP6, RP11-430H12.2, GTF2IRD2P1, HORMAD1, NPPA, SMAP2, GNAT2, TLCD4-RWDD3, CFAP45, RXFP4, TNFSF11, RP11-730A19.5, SPATA1, VWA5B1, BNIP3P37, RP5-849H19.2, C1orf162,
RP4-740C4.5, LCK, RP11-558F24.2, SLC9B1, S1PR1, AIM2, CCDC17, SYT6, BMP8A, CD53, S100A5, ZFP69, CARM1LP, FCER1A, SLC22A15, RP4-633I8.3, MRPL53P1, KRT17P5, MYPN, B3GALT1, TIPE2, PANO1, FCRL3, HSPE1P27, UBE2D3P3,
NTRK1, RP11-235D19.2, ADORA3, THEM5, PADI2, RP11-490K7.4, SHISAL2A, MDS2, CTD-2547L16.3, NPM1P39, DPYD, SIAH3, HSPE1P10, CLCA3P, FAM181B, RP4-620F22.3, AMPD2, PADI4, ETV3L, TAL1, TM4SF20, ZDHHC18, KCNA2, SLC30A2, RP11-190A12.7,
TTC24, FPGT-TNNI3K, VRTN, RPS3AP12, CTSS, RP11-347J14.4, GJD4, AC243756.1, CSF3R, RP11-2I17.1, RP11-272L13.2, MAP2K4P1, RP5-1065J22.2, KRT17P7, RP11-430G17.1, TMCO2, AC242988.1, PAFAH2, AQP10, HSPE1P25, RPS13P2, CD1B, ACTG1P9, CTC-539A10.7, MT2P1,
BLACE, RP11-759F5.1, EIF5AP2, MKNK1, RAD1P2, RP4-604A21.1, RP11-403I13.10, AKR1B10P2, SEPTIN14, SMIM1, IFNLR1, OR10J2P, TPRXL, POU5F1P4, CYCSP51, RP5-892F13.2, RP5-908D6.1, RP11-666A1.7, CHIAP1, MPTX1, CD1A, HMGN1P5, MNDA, RP5-1118D24.2, CORT

Transcription factor: PRDM14 (PR/SET domain 14)
